# ZNF880 (zinc finger protein 880)

Organism: Homo sapiens
Source: ChEA3 tissue library, pancreas
Content: genes co-expressed with the factor in samples of this tissue

Co-expressed genes (300):
METTL25 ZNF430 ZNF350 ZNF626 ING3 GCA FBXW7 CD300A CCDC7 ATF7IP2 SHROOM4 CRBN RP11-403I13.4 RIT1 DNASE1L3 RO60 MAN1A2 RC3H1 ST8SIA4 IMPG2 TNFAIP8 PTPN4 ZNF701 ZNF766 CELF2
PHACTR2 GPR18 NSUN3 ZNF525 ZNF75A ZNF568 OIT3 CPPED1 ZNF484 CISH KLHL28 ZNF836 SLAIN1 RP11-849F2.7 RAB4A THUMPD1 NRBF2 BBS9 PREX2 TMEM232 HBG2 FAM204A MACROD2 ZNF277 ELF1
BCL11A CD160 LZIC MYL4 LINS1 RP11-44F14.1 DENND1B LRRK2 CXCR2 SREK1IP1 TRIM13 ZNF141 SAMSN1 MYOM2 ZNF91 CAMK4 CRTAM GMFG LILRA4 FIP1L1 DNAI4 RAB8B CDKAL1 CTD-3092A11.1 PROK2
TMIGD2 PRDM5 ARL11 FYN GPR65 BBOF1 PCMTD1 RAB28 FBXL3 ZNF33A APBB1IP ACVR2A CRIPTO COMMD3-BMI1 MSX2P1 PNRC1 RP11-206L10.8 MYRIP FLACC1 OMA1 TESK2 AL356053.1 MYCT1 CHD9 RNF34
CD244 CYRIA MCTP2 LIMS3 TRNT1 PRKCQ PPP1R12A ZEB2 KLHL8 CD3D CCL4 CH17-264B6.3 CYTIP GPR174 PRPF18 EVI5 MINDY3 VAV3 MFAP1 N4BP2L1 GUCY1A1 DNAAF11 CD302 LRGUK TASL
H4C6 NEK1 LDB2 ZNF564 ZNF805 ELF2 GYPC CRHBP ZNF799 CDYL MIER1 CLEC4G JAML ZNF417 TIPE2 FPR1 ALOX5AP PRKCH SETDB2 RP11-1021N1.1 TXLNB TRMO AIF1 RIPOR2 SH2D1A
CD48 UBE2Q2 LCP1 ZNF816 C19orf38 ADAMTS6 MAP3K1 ADGRE3 ZNF586 ZFAND6 ZNF418 C3orf86P RASSF2 LY86 FEZ1 ZNF136 EVI2A AL078584.1 DOCK2 H2AC8 FABP4 C9orf72 GIMAP1 ANKAR H1-3
DTHD1 BLOC1S5 CD180 TRGV10 SAMD3 DENND2D SNN GLIPR2 ZNF394 BPGM RP11-632K20.7 SERGEF STX17 EMC3 MBNL3 TXK ZNF669 ZNF826P AC013264.1 AC092835.2 PTPN22 GIMAP7 ZNF227 RCSD1 CCDC91
AOAH OSTF1 ARHGAP19-SLIT1 TCP11L2 ATAD2B RBM23 PYHIN1 CXCR1 GZMB SIGLEC17P PIK3CG MORC3 TMEM71 SFMBT2 SH2D1B MNDA GAPT XK MEOX2 ZNF14 GYPA NHSL2 R3HCC1L GLYATL1P2 RALGPS2
ARHGEF6 LRRC25 KIAA1586 IKZF1 KLRB1 IRF2 ZNF491 ERG HVCN1 DUSP22 GZMA CTD-2245F17.3 MEFV SLC25A51 ST6GAL2 ZNF366 RP11-432B6.3 IRAG2 DOCK8 ZFAND4 PIK3R1 BEND4 EVI2B ZNF708 IPCEF1
CD52 CGNL1 EPB41 NCR1 ZNF649 RASGRP4 PRF1 SNTG2 ODAD2 SLC9C1 HACD4 CALHM6 ARHGAP15 STAT4 GLT1D1 AP1S2 IL18RAP KHDRBS2 H2BC4 PALMD L3MBTL4 FAM107A TAGAP C11orf58 IL16
SYF2 NCOA4 FGR TBPL1 ZNF831 SLAMF1 GNLY GMEB1 HBA2 SENP7 TBX21 ART4 IRF4 PLEK ZNF124 ABRAXAS1 PTGDR FUNDC1 SEPTIN6 LCP2 BEND5 GZMH STPG2 RP3-399J4.1 FAM13B
